Organism: Rattus norvegicus
Source: Gene Ontology annotations
Aspect: biological process
Evidence codes: IEA electronic annotation; IMP mutant phenotype; ISO sequence orthology

Genes annotated directly (5):
- Afap1l2 (actin filament associated protein 1-like 2): involved in, IEA; ISO
- Capn2 (calpain 2): involved in, IMP PMID:25150005
- Il17f (interleukin 17F): involved in, IEA; ISO
- Mapkapk2 (MAPK activated protein kinase 2): involved in, IEA; ISO
- Sirpa (signal-regulatory protein alpha): involved in, IMP (occurs in macrophage; part of cellular response to lipopolysaccharide) PMID:16055727; IEA

Genes annotated directly: involved in, ISO (4):
- Mir361 (microRNA 361)
- Cd47 (Cd47 molecule)
- Eola1 (endothelium and lymphocyte associated ASCH domain 1)
- Trem2 (triggering receptor expressed on myeloid cells 2)

Genes annotated directly: acts upstream of or within, ISO (5):
Card9, Cd300ld, Cebpb, Met, Myd88

Shown not to apply (1):
- Tnfsf18 (TNF superfamily member 18): involved in, ISO

Further genes annotated to more specific terms (196):
AABR07035218.1, Adcyap1, Adora2b, Ager, Aif1, Akirin2, App, Aqp4, Arhgef2, Arid5a, Arrb1, Arrb2, Bank1, Bpi, Bsg, Btk, C1qtnf3, C1qtnf4, C5ar2, Ccn1, Ccr5, Cd200, Cd200r1, Cd24, Cd36,
Cd36l1, Cd74, Cd84, Chrna7, Clec7a, Crhr2, Csk, Cyba, Defb25, Dhx35, Dhx9, Elf4, ENSRNOG00000065699, Ereg, F2r, F2rl1, Fcer1g, Flt3, Foxj1, Foxp3, Gas6, Gba1, Ghrl, Ghsr, Grk2,
H19, Havcr2, Hgf, Hmgb1, Hmgb1l1, Hmgb1l2, Hmgb1l3, Hmgb1l5, Hspd1, Hspd1l1, Hyal2, Ifih1, Ifng, Il10, Il16, Il17a, Il17d, Il17ra, Il17rc, Il1a, Il1b, Il1rap, Il1rl2, Il27ra, Il33,
Il36a, Il36b, Il36g, Il36rn, Il6, Il6r, Inava, Inpp5d, Irak3, Isl1, Klf2, Laptm5, Lbp, Lep, Lgals5, Lilra5, Lilrb4, LOC108350839, LOC134478941, LOC134483981, LOC134485624, LOC134486712, Lpl, Mapk13, Mavs,
Mir101-2, Mir101a, Mir105, Mir125a, Mir132, Mir140, Mir144, Mir146a, Mir154, Mir181a-1, Mir181a2, Mir181c, Mir19a, Mir19b1, Mir19b2, Mir204, Mir206, Mir217, Mir23a, Mir26a1, Mir365b, Mir494, Mir708, Mir92a1, Mir92a2,
Mir98, Nckap1l, Nlrc3, Nlrp10, Nlrp12, Nlrx1, Nmb, Nmbr, Nod1, Nod2, Nos2, Nr1h4, Nucleolin, Orm1, P2rx7, Plcg2, Pou2af1, Pou2f2, Prg4, Ptafr, Pten, Ptger2, Ptger4, Ptpn22, Ptpn6,
Pycard, Rab7b, Rabgef1, Rela, Rig1, Ripk2, Scimp, Selenok, Selenos, Setd4, Slamf1, Socs5, Sphk2, Spon2, Stat3, Syk, Syt11, Tbc1d23, Tgfb1, Ticam1, Ticam2, Tirap, Tlr1, Tlr2, Tlr3,
Tlr4, Tlr7, Tlr9, Tnf, Tnfaip3, Tnfrsf1a, Tnfsf4, Tnfsf9, Traf6, Trpv4, Tslp, Tut4, Twist1, Tyrobp, Ucn, Unc93b1, Vegfd, Wnt5a, Xbp1, Zbtb20, Zc3h12a

GO term: regulation of interleukin-6 production
Any process that modulates the frequency, rate, or extent of interleukin-6 production.
Identifier: GO:0032675
Synonyms: regulation of IL-6 production
Parent terms: is a regulation of cytokine production
Regulates: regulates interleukin-6 production
Child terms with annotated genes: negative regulation of interleukin-6 production (77); positive regulation of interleukin-6 production (126)
